Dn(early), Thymus
Homo sapiens, singleCellBase

Papers: A cell atlas of Human thymic development defines T cell repertoire formation
Tissue: Thymus

Markers, PMID 32079746 (20):
SMIM24 SELL TPM4 SERPINB1 ETV5 CTHRC1 RCBTB2 MLLT11 ARMH1 CKLF CD82 SPNS3 CD34 CD7 LPAR6 CDK6-AS1 IGLL1 IFITM1 MZB1 CDK6
